Luciola mingrelica: curated Gene Ontology annotations
Source: UniProt-GOA
Evidence codes: IDA direct assay; ISS sequence or structural similarity

bioluminescence (biological process, GO:0008218)
- Q26304 (Luciferin 4-monooxygenase): involved in, IDA PMID:2801227

Photinus-luciferin 4-monooxygenase (ATP-hydrolyzing) activity (molecular function, GO:0047077)
- Q26304: enables, IDA PMID:2801227

magnesium ion binding (molecular function, GO:0000287)
- Q26304: enables, IDA PMID:2801227

peroxisome (cellular component, GO:0005777)
- Q26304: located in, ISS PMID:8504162
